Gene set: Agranular insular area, ventral part, layer 6a
Species: Mus musculus
Database: Enrichr library Allen Brain Atlas
Set type: genes expressed above or below the brain average in a brain structure
Resource: http://www.brain-map.org/

Up-regulated or higher (301):
Aacs, Abl1, Acbd6, Aco1, Actr2, Acvrl1, Adam10, Adam17, Adamts9, Adck1, Adcy6, Aff3, Aga, Agpat4, Akap6, Akirin1, Alkbh8, Amfr, Ankra2, Ap1g1, Ap2a2, Ap3s1, Apom, Arfgef1, Arhgap19,
Arhgap23, Arhgap25, Arhgdia, Armc8, Asah1, Bnc1, Atoh8, B3gat2, B3gnt2, B4galt3, B4galt6, Bace1, Bag2, Bak1, Batf2, Bmp3, Bmp8a, Bmpr2, Bok, C10ORF90, C11ORF57, C14ORF180, C16ORF92, C1ORF185, Ca12,
Cacna1b, Ca3, Cask, Ccdc59, Ccdc83, Ccdc86, Cd28, Cd2bp2, Cd3e, Cdh13, Cdipt, Cdk5rap1, Cdrt4, Cenpt, Cep250, Chac1, Chmp1a, Chmp1b, Chst11, Clrn1, Clspn, Cnot1, Coch, Col24a1, Col4a1,
Cpsf3, Crnkl1, Csf3r, Csnk2a1, Cth, Ctnna1, Cwc22, Cwh43, Cyb5b, Cyld, Cyp17a1, Dab2ip, Dach1, Ddost, Dedd, Dhx34, Disc1, Dkk2, Dnmbp, Dok5, Drd1, Dusp3, Efna1, Eipr1, Epcam,
Ephx2, Epn2, Esrp1, Exosc2, Fbxl3, Fcer2a, Flrt1, Fndc3a, Fras1, Gadl1, Galnt14, Galnt2, Gas2l3, Gask1a, Gbp5, Gcnt2, Gdf1, Glod5, Gnal, Gnao1, Gnb4, Gng2, Gpd2, Gpr155, Gprin3,
Gripap1, Gtf2h3, Gxylt2, Haao, Helb, Hgs, Hmgcr, Hs3st2, Htr2a, Ier3, Igdcc3, Igsf21, Il17a, Ilf2, Ino80, Insyn2a, Islr2, Itga7, Itpk1, Ivns1abp, Kcnk2, Kctd10, Kctd11, Kel, Mpp1,
Klhl21, Klk5, Klk9, Kremen1, Krt80, Lamb3, Larp1, Leng9, Lgals12, Lin28b, Lnx1, Lpcat3, Lrfn2, Lrriq1, Lxn, Man2b1, Meaf6, Med11, Mef2b, Mex3a, Mindy4, Mocs2, Mocs3, Mpdu1, Mrpl37,
Mrpl44, Mms19, Msln, Naa16, Nagk, Nanos2, Ndst1, Ndufc2, Nfia, Nt5c2, Nudcd3, Nudt7, Oprk1, OR1S1, Otud6a, Pabpn1l, Pcsk9, Pde7b, Pdgfa, Pdlim1, Pdrg1, Pgbd1, Pkdrej, Pkn1, Plk4,
Plod2, Polr2k, Pon3, Pou2f2, Ppan, Ppfia3, Ppp1ca, Ppp1r35, Ppp2cb, Prdx2, Prkag2, Prkci, Prph2, Prph, Prss12, Psmd7, Ptgs1, Ptpn1, Ptpru, Rab26, Ralbp1, Rarb, Rasd2, Rbm19, Rbsn, Rcan1,
Rdh12, Riok3, Riox2, Rnf130, Ropn1l, Rps6ka5, Rufy4, Rxfp1, Samd7, Satb2, Scn11a, Scyl1, Sdk1, Sdk2, Sel1l, Sema4f, Serpina9, Setd5, Sfrp5, Sh3gl3, Shpk, Siglecg, Slc15a1, Dda1, SLC22A24,
Slc25a14, Slc25a44, Slc49a4, Slc4a10, Slitrk5, Slk, Smarcc1, Smpd1, Snrpb2, Spg11, Sqle, Add1, Srpk3, Ssbp3, St14, Stk26, Stub1, Sumo3, Syt12, Tacr1, Tax1bp1, Tent2, Tgif2lx1, Thoc3, Thra,
Tmem11, Tmem64, Tmem9, Tpd52, Traf4, Trappc6b, Trem1, Trim14, Trim26, Tspan14, Tyrobp, Usp10, Utp25, Utp4, Vps4a, Vps53, Wdr4, Xkr7, Xpr1, Zfand3, Zfp366, Zfp593, Zfp637, Zfp668, Zswim6

Down-regulated or lower (300):
Adgrv1, Adipor2, Adpgk, Agbl1, Agtrap, Ahcyl2, AIM1, Aldh9a1, Alpk3, Amy2b, Ankk1, Ano2, Antkmt, Anxa4, Arfip1, Arhgap12, Arrdc1, Asb9, Atp10b, Atp13a4, Atp5pf, B9d2, Baiap2l1, Bend6, Bpifc,
C11ORF84, C14ORF166, C16ORF54, C16ORF62, C19ORF38, C1ORF228, C1ORF52, C1ql2, C20ORF195, C5ORF46, Cabp4, Cacfd1, Camp, Caprin2, Carmil3, Cavin4, Ccdc120, Ccl25, Ccnd3, Cdc45, Cdc50b, Cdc7, Cdhr4, Cdk20, Cecr2,
Ces4a, Cfd, Cfl2, Chpt1, Chtf18, Cldn4, Clhc1, Clic6, Cln6, Cmklr2, Colec11, Creb3l1, Ctxn2, Cyp2e1, CYP4F12, Ddx55, Cr2, Dennd1b, Depdc7, Dnajb7, Dok7, Eef1akmt2, Eif1b, Ell3, Eml3,
Epyc, Eras, Erich6b, Fam181b, Fbxl13, Fbxl9, Fcf1, Fchsd2, Fcna, Foxs1, Frrs1, Fsd1l, Ftcd, G3bp1, Galm, Gast, Gcsh, Gdf11, Gjb6, Glipr2, Glra1, Gmps, Gpha2, Gpn3, Gpsm3,
Grk1, Gtpbp10, Gucy2f, Hal, Has2, Hdc, Hectd3, Hemgn, Hmga1, Hormad1, Htra2, Il17rb, Iqsec1, Itga2, Kcnh8, Kcnj16, Kcp, Kctd8, Kirrel2, Klc4, Klhl25, Klk6, Lamp2, Lax1, Letm2,
Lhx5, LOC100129924, LOC100507656, Lrat, Lrig1, Lrrc18, Lrrc34, Ly86, Manba, Mapk15, Marco, Masp2, Mc3r, Mfng, Mfsd6l, Mgmt, Mki67, Mmel1, Mmp14, Mmp15, Mmp3, Mmp7, Mogat1, Mrap2, Mtm1,
Muc6, Myh13, Naga, Nbeal2, Ndor1, Ndufc1, Nlrp3, Nol7, Nsun4, Nubpl, Nudcd2, Ocm, Or13j1, Or14j1, Or52b4, Or52l1, OR7C2, Orai1, Osr2, P3h2, Pafah1b3, Pank2, Pappa, Parp2, Parva,
Pcca, Pde6c, Pdk4, Pgghg, Pigt, Pilrb1, Pkd2l1, Pkhd1, Pla2g7, Plce1, Pld5, Plin3, Pm20d2, Pnpla3, Pold4, Polr2h, Prom2, Prrx2, Prss36, Prss42, Prss58, Rad9b, Rarres2, Rbp1, Rcan3,
Rictor, Rassf4, Rinl, Rnf152, Rpgr, S100a16, Sdsl, Sectm1b, Senp1, SERPINB1, Serpinf1, Sgpp2, Shroom1, Sil1, Six6, Sla2, Slc11a2, Slc13a3, Slc15a5, Slc16a3, Slc17a2, Slc22a12, Slc23a3, Slc25a34, Slc29a4,
Slc2a4, Slc38a4, Slc39a12, Slc43a1, Slc4a2, Slc4a9, Slurp1, Smoc1, Smpd2, Smtn, Sntb1, Snx22, Snx4, Sox13, Sp1, Spdya, Spink8, Srebf1, Stard10, Stat3, Sult6b1, Sytl3, Tafa4, Taok2, Tbc1d25,
Tbx22, Tcf19, Tektl1, Tespa1, Tex11, Them4, Tie1, Tigd2, Tmem106c, Tmem225, Tmem229a, Tmem41a, Tmprss11f, Tnfrsf13c, Tob2, Trim28, Trim38, Trim56, Trim68, Trmt2b, Trp73, Tspan4, Tspan6, Tspan8, Ttc38,
Ttc4, Tubd1, Tube1, Unc13c, Upk1b, Upk3b, Upp2, Usp40, Vamp1, Vav1, Vpreb3, Vsig10, Vsx2, Vwa5a, Vwce, Wbp2nl, Wdr31, Wnt2b, Wnt6, Zbtb49, Zc3hav1, Zfp423, ZNF566, ZNF726, Zxdc
